PA2G4 (proliferation-associated 2G4)
Homo sapiens, ChEA3 tissue library, fibroblast

Content: genes co-expressed with the factor in samples of this tissue

Co-expressed genes (300):
TUBA1C, SSRP1, CDC6, NCAPH, MCM4, CDCA5, SERBP1, DHFR, GTSE1, POLA2, FEN1, RFC3, TUBB, FKBP4, NUP93, MTHFD1, NUCLEOLIN, NUDC, HSPD1, TPX2, PPM1G, PAICS, FANCI, LYAR, MCM5,
RAN, MCM10, WBP11, TUBA1B, PAQR4, ODC1, HNRNPD, POLD3, NOLC1, MRTO4, TCP1, CTPS1, ABCF1, CCNA2, CDCA8, HMMR, TACC3, JPT2, CENPH, POC1A, RRM2, DDX54, ANP32B, TRIP13, SMC2,
MCM6, BUB1B, SMC1A, RUMY2, MCM7, HNRNPAB, NCAPD2, SYNCRIP, RAD51AP1, DTL, KIF4A, CDC45, YBX1, AK2, CDT1, FBL, KIFC1, ORC1, NDC1, TCF19, TIMELESS, CCT4, PKMYT1, LSM4, CSE1L,
CCT6A, RRP7A, MYBL2, GRWD1, SHCBP1, C1QBP, CCT2, DNMT1, SAE1, PSME3, CDC25A, STIP1, FOXM1, CENPO, NCAPG2, RPA1, EZH2, SUPT16H, CDC20, PRR11, IPO9, MYO19, CDCA2, POLA1, NCAPG,
MCM3, ILF2, RRM1, YWHAE, PHB1, PPIA, FANCA, RUVBL1, KHSRP, XRCC5, HNRNPH3, UBE2I, PLK1, TYMS, TCOF1, VRK1, KIF15, RFC5, SKA3, CIP2A, CCT5, FARSB, CCDC86, TUBB4B, NUP188,
RFC2, XPO5, HNRNPA1, SMC3, CEP55, MIS18A, RECQL4, KIF18B, CDCA4, SMC4, EBNA1BP2, WDR5, CLSPN, CKAP2L, NPM1, CS, RPSA, EME1, E2F1, RFWD3, ENO1, ASF1B, HMGB3, LY6K, SRP72,
CCDC34, DEPDC1B, CHAF1A, SNRPA, MKI67, SPAG5, HJURP, ANP32A, ZWINT, RPL14, BTF3, TEDC2, SUV39H1, PRC1, XRCC1, PARP1, ARPC5L, NASP, BCL2L12, CBX1, KIF11, EFTUD2, DDX21, TROAP, NUP88,
TRAP1, RANBP1, NEMP1, HNRNPM, ESPL1, ILF3, GINS3, WDR77, RACGAP1, NCAPD3, PLK4, MDC1, TOP2A, HNRNPR, SACK1D, KIF22, TPM3, XRCC6, CEP85, DLGAP5, NOP2, MELK, PTMA, RUMY4, UBE2S,
HSP90AB1, SMARCD1, SNRPB, CCNB1, PKN3, KPNB1, HNRNPA3, SF3A3, CCT3, JPT1, USP1, MRPL51, WDHD1, TUBG1, HSP90AA1, SF3B3, LIG1, EXO1, PPIH, MASTL, ANLN, PINX1, HIRIP3, PDAP1, CENPN,
PLP2, AURKB, BCCIP, PRIM1, TOMM40, KIF2C, RRP1B, PDHA1, RBM8A, LMNB1, CKS1B, DAZAP1, PIMREG, SF3A1, ARG2, TMPO, MCM2, MRPL11, RPS26, CENPU, LAS1L, NUSAP1, STIL, RNASEH2A, HMGB2,
PPIF, HASPIN, CDK2, MXD3, NDC80, BLM, MAPRE1, CMSS1, HMGB1, SF3B2, FANCG, EIF5A, E2F8, CCNF, GRPEL1, FH, ARHGAP19, HNRNPA2B1, CDCA7, ADSL, CHTF18, ERCC6L, TICRR, RSL1D1, HDGF,
CFL1, DEK, TFAM, THOP1, BUB1, GS1-393G12.13, SPOUT1, CENPI, KARS1, CCT7, GINS1, AGPAT5, RPS10, KHDRBS1, ATP2A1, SASS6, NUF2, EIF2S2, CAD, NOL7, TWNK, DDX11, RPL6, AATF, RAD23A
